# autosomal dominant intellectual developmental disorder 69

Organism: Saccharomyces cerevisiae S288C
Source: Alliance of Genome Resources disease annotations
Evidence codes: IEA electronic annotation

An autosomal dominant intellectual developmental disorder characterized by developmental delay with variably impaired intellectual development that has material basis in heterozygous mutation in the LMAN2L gene on chromosome 2q11.

Associated genes (3):
- EMP46 (Emp46p): implicated via orthology, IEA based on LMAN2L (Hsa)
- UIP5 (Uip5p): implicated via orthology, IEA based on LMAN2L (Hsa)
- EMP47 (Emp47p): implicated via orthology, IEA based on LMAN2L (Hsa)

Identifier: DOID:0061042
Synonyms: autosomal dominant mental retardation 69; MRD69
Parent terms: is a autosomal dominant intellectual developmental disorder
